GO term: chemoattraction of axon
Species: Mus musculus
Database: Gene Ontology annotations
Description: The process in which a neuron growth cone is directed to a specific target site in response to an attractive chemical signal.
Identifier: GO:0061642
Parent terms: is a positive chemotaxis; part of axon guidance; part of cellular response to chemical stimulus
Child terms with annotated genes: chemoattraction of dopaminergic neuron axon (1); chemoattraction of serotonergic neuron axon (1)
Aspect: biological process
Evidence codes: ISO sequence orthology

Genes annotated directly (2):
- Lrp1 (low density lipoprotein receptor-related protein 1): involved in, ISO
- Lrp2 (low density lipoprotein receptor-related protein 2): involved in, ISO

Further genes annotated to more specific terms (2):
Wnt5a Wnt7b
